Organism: Homo sapiens
Source: Enrichr library Orphanet Augmented 2021
Set type: genes associated with a disease
Resource: http://www.orphadata.org/

Genes (101):
SYT7, RHOD, CARD10, LAMA3, SNX7, CDS1, CTTN, CCND1, SHROOM3, MYO1B, EPHA2, PPIC, PTPRF, C11orf52, SDC4, PARVA, PTPRK, SLC44A3, ASS1, BCAM, SOWAHB, CLDN1, RND3, AP1M2, S100A16,
OVOL2, GATA6, ARHGEF16, LRIG3, FAT1, TSPAN6, CCN1, NCKAP1, SACK1B, PPL, EPCAM, TEAD3, MAL2, PAWR, PLS3, TEAD1, SDC1, FOXA1, KRT19, MYO5B, AMOTL2, EMP2, ESRP1, BAIAP2L1, YAP1,
DSG2, EPS8L2, LAMA5, FERMT1, KRT18, PTPRU, TJP1, SH3D19, WWC1, EGFR, CTNND1, SEMA3F, EPB41L4B, LAMC2, PTPN3, CLDN4, GNG12, PKP3, DSP, GRB7, NHSL3, ESRP2, ENAH, ERBB3, DOCK1,
SH2D4A, MET, TOM1L1, ERRFI1, PTPN21, ADGRG6, EPPK1, LPIN3, KIAA1217, SH3BP4, PERP, THSD4, CDH1, S100A14, SEPTIN10, RIPK4, EPN3, CBLC, DAB2IP, LAMB2, FHIP1A, LAD1, LGR4, ERBB2, KRT8,
PKP2

Gene set: Carvajal syndrome ORPHA:65282
